Relations of Homo sapiens IFI6 in curated interaction databases, through Pathway Commons

IFI6 interacts with ACTB (BIND) [PMID 15502823]; APP (BioGRID) [PMID 21832049]; ARGLU1 (BioGRID) [PMID 33961781]; BRD3 (BioGRID) [PMID 33961781]; CABIN1 (BioGRID) [PMID 33961781]; CACTIN (BioGRID) [PMID 33961781]; CDC5L (BioGRID) [PMID 33961781]; CDK12 (BioGRID) [PMID 33961781]; CIB1 (HPRD) [PMID 15685448]; CWC25 (BioGRID) [PMID 33961781]; DDX46 (BioGRID) [PMID 33961781]; DIDO1 (BioGRID) [PMID 33961781]; DNTTIP2 (BioGRID) [PMID 33961781]; ELAVL1 (BioGRID) [PMID 19322201]; ESF1 (BioGRID) [PMID 33961781]; ESR2 (BioGRID) [PMID 29509190]; GPAA1 (BioGRID) [PMID 33961781]; H2AC20 (BioGRID) [PMID 33961781]; H2AX (BioGRID) [PMID 33961781]; H4C1 (BIND) [PMID 15502823]; H4C11 (BIND) [PMID 15502823]; H4C12 (BIND) [PMID 15502823]; H4C13 (BIND) [PMID 15502823]; H4C14 (BIND) [PMID 15502823]; H4C15 (BIND) [PMID 15502823].
IFI6 interacts with H4C16 (BIND) [PMID 15502823]; H4C2 (BIND) [PMID 15502823]; H4C3 (BIND) [PMID 15502823]; H4C4 (BIND) [PMID 15502823]; H4C5 (BIND) [PMID 15502823]; H4C6 (BIND) [PMID 15502823]; H4C8 (BIND) [PMID 15502823]; H4C9 (BIND) [PMID 15502823]; HSPA5 (BioGRID) [PMID 30224801]; KNOP1 (BioGRID) [PMID 33961781]; LEMD2 (BioGRID) [PMID 33961781]; NKAPD1 (BioGRID) [PMID 33961781]; NSRP1 (BioGRID) [PMID 33961781]; PIGU (BioGRID) [PMID 33961781]; POLR2A (BIND) [PMID 15502823]; PPHLN1 (BioGRID) [PMID 33961781]; PPIG (BioGRID) [PMID 33961781]; PRPF38A (BioGRID) [PMID 33961781]; PRPF38B (BioGRID) [PMID 33961781]; PRPF40A (BioGRID) [PMID 33961781]; PRRC2A (BioGRID) [PMID 33961781]; RBM25 (BioGRID) [PMID 33961781]; RBMXL1 (BioGRID) [PMID 33961781]; RP9 (BioGRID) [PMID 33961781]; RPP25 (BioGRID) [PMID 33961781].
IFI6 interacts with RRP36 (BioGRID) [PMID 33961781]; RSRC1 (BioGRID) [PMID 33961781]; RSRC2 (BioGRID) [PMID 33961781]; SCAF11 (BioGRID) [PMID 33961781]; SFSWAP (BioGRID) [PMID 33961781]; SLTM (BioGRID) [PMID 33961781]; SNIP1 (BioGRID) [PMID 33961781]; SNRNP27 (BioGRID) [PMID 33961781]; SREK1 (BioGRID) [PMID 33961781]; TJP2 (BioGRID) [PMID 33961781]; TMEM39A (BioGRID) [PMID 33961781]; UBN2 (BioGRID) [PMID 33961781]; VRK3 (BioGRID) [PMID 33961781]; WBP11 (BioGRID) [PMID 33961781]; ZC3H13 (BioGRID) [PMID 33961781]; ZC3H4 (BioGRID) [PMID 33961781].